DKK2 (Homo sapiens): relations recorded in MSigDB transcription factor motif sets

DKK2 has its expression controlled by ESR1; ETS1; ETS2; JUN; LEF1; MAZ; MEF2A; PAX3; PAX6; SP1.